ZNF781 (zinc finger protein 781 (pseudogene))
Homo sapiens, ChIP-Atlas target genes

Method: ChIP-seq peaks within 1 kb of the transcription start site, averaged over public experiments; at most 1,000 genes are listed

Genes ranked by mean peak score (1000):
NPAS4, XKR7, TTC1, IQSEC3, INSM2, MTO1, MED21, HTR5A, GLRA1, CELSR3, RAB37, RND1, NOL6, L1CAM, TRIM15, CWC25, MTRNR2L2, RRN3, LOC112694756, SPATS2L, WNT8A, MTFMT, NLE1, MTRNR2L8, RANBP3,
SDC4, CPLX2, BARHL1, EPHA10, CDIP1, ANGPTL6, ADA, AMDHD1, KAT8, DPP9, ABHD17A, CHGB, COQ10A, HEBP2, SNAP25, NCKAP1L, SLC7A6OS, PRMT7, LPAR3, SST, RPL36, KDM3A, SPOP, GALNTL5, GDAP1L1,
CLPB, H4C12, DAGLB, LEMD3, ZNF675, ZFYVE27, LHFPL5, RBM28, CD160, PYCR2, EVI5, SCGN, SAYSD1, HPCA, DHDDS, ODC1, SLC25A21, DTD2, PMS2, AIMP2, DRC2, FRMPD1, PCNA, AGMAT, HEMK2,
BORCS6, WDR36, HDAC2, TMEM181, FANCL, UTP11, TINF2, VWC2L, DMD, ABCC6, EPM2A, CRH, UNC80, GCFC2, NAPSA, MB, AATF, CLDN23, TPH2, PIK3R3, NOC3L, ACER3, KATNA1, E2F6, TNFRSF12A,
NPPB, CHRM4, LCLAT1, SLC39A3, SLC12A5, POLR2J3, NRSN1, MAPK8IP2, EBAG9, VGF, HES3, TRPM6, RNASEH1, ZCCHC7, SPMIP10, HTR1F, CYB5R4, RPL31, HS3ST2, ATP5F1E, MED23, PDE1C, TRIM44, GTF3C3, DNAJC6,
RNF130, MED31, C17orf100, HECTD1, CHGA, IL12RB1, ANKRD36, CPQ, RFC1, CENPA, CMTR2, NME1-NME2, NME1, CDC16, ITPRID2, PTP4A1, PTPRN, SNRPB, USPL1, NANOGNB, HMGB1, CNTRL, C5, UBE2Q1, ZNF473,
VRK3, CNPY3, ZNF292, VRK2, IKZF3, FAM240A, ANK1, SETSIP, PEX3, ADAT2, LMCD1, AKAP11, STMN3, SNRPB2, PTPRS, H4C11, STAT3, C10orf88, PRKDC, MCM4, GRM1, VPS29, RAD9B, PGRMC2, CDCA7,
NR1D1, RIOK2, ABCA3, RBM45, STX16, NEURL2, CTSA, OGDHL, NBPF1, FBXL17, HEATR5A, PAXBP1, ANKRD36C, SF3A2, PLEKHJ1, DDX1, TUBGCP3, RSPH3, LTV1, CLVS1, TCAIM, NPRL2, CYB561D2, SCFD1, SVOP,
NANP, DNAJC11, NDUFAF5, ESF1, CCDC92B, TIGD1, EIF4E2, PLEKHM3, MUC4, HSPE1-MOB4, HSPE1, HSPD1, SGTA, MIS18BP1, IRF9, IPO4, AIP, RPS15A, NET1, TRMO, RPS7, ARL6IP1, TMA16, WASHC2C, GEMIN2,
USP37, SCN3B, CNOT9, DHX40, MRPL45, MRPL3, PGBD5, SRSF2, MFSD11, CXXC1, GPR158, SLBP, PCCB, DSG3, CCNC, CEP295, ZFPM1, TM9SF1, MTF2, CPNE4, CCDC83, GINS1, WDR35, ZSCAN30, ZC3H6,
RMND5A, ATR, MARCHF7, WTAP, TMEM186, SOD2, PMM2, NUBP1, BCL7B, POLE4, PDE4C, ALKBH2, NGDN, TBC1D15, PAQR4, MOB4, SRSF1, SCAMP5, CISD1, INTS12, GSTCD, COPS7B, PSMD3, MFF, TMEM230,
MTX2, TBC1D19, SRSF6, CITED2, CHRNB2, CCDC66, OSBPL8, SRP54, ZNF219, WDR89, SRP19, EXD1, CHP1, TMEM242, CKLF-CMTM1, CKLF, UGGT1, AP3B2, HBQ1, H4C15, H4C14, VTA1, NMBR, EIF3CL, EIF3C,
CCDC88A, NSUN5, ZCCHC3, AXIN2, POLR3E, XKR9, LACTB2, TTC27, PALB2, GOPC, DCTN5, MIA2, CPPED1, PRMT5, BRMS1L, PNPT1, NUP62, IL4I1, ATF5, RMDN2, IARS1, PMVK, EXOSC6, SLC16A3, CIMIP6,
POT1, MRPL44, ZKSCAN8, ZNF391, MMP24, COPS7A, HNF4G, MARCHF4, TRA2B, TRAPPC6B, OSCP1, GDAP1, ENOSF1, ZNF280C, FBXO33, TEX14, RAD51C, NUF2, G2E3, APMAP, ZSCAN12, OTOA, IFNAR1, MTIF2, GNPDA2,
RIF1, SLC25A16, GPR6, EAPP, CDK5RAP3, ANKRD36B, ANKEF1, CDKN2C, CDK5RAP1, USP40, USP4, RPL37A, HINFP, EFTUD2, DNAAF19, ZC3H15, PRORP, PPP2R3C, OLA1, NME6, CRLS1, ACAD9, CPNE9, ZBTB45, SMIM26,
CSTF1, AURKA, SSX7, ZNF843, EFCAB13, SCAPER, DCP1A, AARS2, RPL5, FAM227B, DTWD1, RBM12, CPNE1, TBC1D32, SRSF7, PTP4A2, NOB1, FUS, CCDC107, USP14, LDAH, KANSL3, TSLIG3B, TYK2, MTHFD1,
TMEM106B, DDX18, TOB2, IFT56, GMNN, G6PC3, ESYT3, DHRS4L2, RIMOC1, BAIAP2, ZC3H7A, MRPL58, TCFL5, RBM18, PTDSS1, OCM2, MTERF3, MRRF, SMG1, MBIP, LDHA, CCNL1, ZKSCAN2, TRIM67, NFYB,
NCOA7, KAT5, STX18, CCDC126, SLC25A10, EEA1, COG7, ATP5MC2, ACTL6B, HAUS4, ZSCAN26, LRRC59, CASC3, NRL, THNSL1, NAGK, KCNK12, ORC4, MBD5, ACYP2, YARS1, S100PBP, PCK2, OPRM1, ITFG2,
INTS2, HLTF, SPAG4, HDAC4, TM9SF4, PPIL1, PIGF, H4C3, GLS2, CRIPT, EXOC2, SDHAF3, CDC27, NDUFS3, NADK2, KBTBD4, TSEN15, TANK, MIPOL1, FER, MRPL53, MPHOSPH10, MCEE, ANAPC11, ALYREF,
XRCC5, TBC1D13, NPM1, KIF2A, COA7, SEC23A, PPP1R3C, AGPS, TMEM98, GOSR2, DIABLO, ZNF438, TACO1, PSMD7, ZNF451, TIMM21, NAA20, FBXO15, EPS8, DHRS4, ANO10, ABHD5, TMEM268, TGFBRAP1, SLC35A3,
GOLGA8A, CEP68, ZBTB9, SLC25A36, DNAJA2, ASPH, UBE2B, LUC7L, GRIA2, EIF2S2, COMMD1, CDKL3, C14orf119, ACIN1, TTC28, SCG3, NMS, TMEM41A, AKAP10, TRDMT1, SUPT7L, SNX5, SLC4A1AP, MGME1, RPL10A,
MRPL15, FAM133B, SMARCD2, GALK2, RMND1, PUM2, PRKAR1A, MDP1, COX16, DCPH1, NUDT9, NDUFAF1, EIF3E, ACSL3, THOC3, MRPL1, KCNH6, CTNNB1, PDHB, KIF27, RIOK1, KRR1, EIF2D, CAGE1, STT3B,
RAD50, VPS16, RAE1, PCED1A, PABPN1, MSL2, MNAT1, ARL17B, ARL17A, HAAO, ECHDC1, NHEJ1, HMGA1, CHD1, C15orf40, TOMM5, ZNF628, SCAND1, PSMF1, LOC389831, TEX19, TMEM18, DYNLRB2, RRP15, NOL7,
TRAPPC12, SGF29, HM13, DDX56, ATP5MGL, ARL4D, SETD6, MFAP3, FAM114A2, OXA1L, NID1, GID8, DIDO1, TOMM34, NFATC3, DUS2, DDX28, ABCF1, NUP54, KIAA1586, GTF3C4, DDX31, DCAF11, RNF227, EEF1AKMT1,
CTXN2, AHCY, MSH5, LRP6, ANKRD34C, KIFC1, FAAH, DNAJC10, ZNF84, TMED5, RALGAPA1, PTGES3, PNN, NEK3, HES6, DCAF10, CCDC18, NUP205, ZNF529, UBAP2L, GINS3, CEBPZ, LTAP1, SPHK1, RPS10-NUDT3,
RPS10, CYP4F11, MEIS1, ALG6, CDKAL1, ZNF335, SNX17, EIF2B4, UBE2D3, GPN1, EBPL, CISD2, CCDC121, ARFGAP3, AP1G2, ZNF383, ZNF322, ZNF23, TOLLIP, TMX3, SEC14L1, RPS3, RPL15, PHF20, NKIRAS1,
IMPDH2, GJA10, CCDC102B, ASNSD1, ASDURF, NUP50, LTBR, FAM151B, CUTA, C4B_2, C4B, TSEN54, NDUFS7, MPHOSPH6, LAPTM4A, DNAJC24, DCDC1, CASKIN2, TFB1M, MRPL39, LRRC61, CCDC34, ACTR3C, THAP5, SCAF11,
RSL1D1, PRR3, GNL1, DNAJB9, DDX50, CUL4A, SYNJ1, STAT1, SLC25A51, FARSB, DRG2, DR1, ZNFX1, ZNF644, TNFRSF21, DHRS2, CREB5, ALG1, WWOX, CDC50A, MYH7B, MTMR2, MAVS, H3C3, GSS,
XPNPEP3, TOP1, ST13, OSGEPL1, HEATR5B, GPATCH11, FAN1, CLTC, ZC3H8, UQCC2, UBFD1, TRPC4AP, STK25, PPM1D, PKP4, PBLD, MXD1, HNRNPH3, EARS2, COX7C, ATF2, TM2D1, THUMPD1, GZF1, SUGP2,
SKP1, RNF138, LAMTOR5, ARMC6, RPS6, RBKS, PTPN2, METTL2A, FAAP20, BABAM2, TDRKH, SLC24A1, RUSF1, PSMD6, PNPO, NUDT15, INTS14, RWDD1, RGPD8, RGPD6, RGPD5, NXT1, DNAH14, ANKAR, RPS27A,
REXO5, L3HYPDH, KCTD13, JKAMP, ERI2, DYNC1I2, DPY30, CLHC1, TMEM217, TBC1D22B, SLC35B3, MEMO1, TTPAL, TTC23L, CRB1, CCDC43, ANGEL2, ZSCAN9, SLC38A1, MDM4, GTF2H2C_2, GTF2H2C, FRG1, FMNL3, BBS5,
RPL27, POLDIP3, LRIF1, DNAJC19, ARHGAP5, RBBP9, COQ8A, ZNG1E, TRMT11, SHQ1, PPT1, ATP7B, ALG11, ITGB3BP, EFCAB7, ZNF337, GFM1, BLOC1S5, AP3S1, SUPT3H, SECISBP2L, RPP40, NOP16, NFU1, HIGD2A,
HIBCH, H3C2, ELOVL3, AAR2, PPP1CB, NOP58, CDKN2AIP, EFHD1, CWC22, COX18, SLC30A6, SF3A3, SDR39U1, SCRT2, POLR2C, PCNX4, NUCLEOLIN, MRPL16, FNIP1, DARS1, AEBP2, TMEM169, RPL11, PET117, PECR,
PDE7A, MRPS35, KAT14, MTRFR, XRN2, RETSAT, NTSR2, DCP1B, IFT38, ARL14EP, SRFBP1, SLC35F5, RNF103, MSH2, ILDR1, PIKFYVE, NHLRC1, MRPS30, ERCC6L2, C15orf61, SNRPD1, MRPL17, GPT2, THUMPD3, MAPK8,
KAT7, ERCC5, CUL5, CNPY2, ATIC, SNRPG, SF3B6, PDCD6IP, PCID2, FANCD2, FAM228B, ERLEC1, CETN3, ASB3, ADAM17, TUBA1B, TRIP12, PTPN1, NOL10, FBXO36, DNER, ZNG1C, TATDN3, NSL1, MIS12,
HIRIP3, DERL2, ZNF343, TXNDC15, STX17, PCTP, FITM2, E2F3, CENPW, CCT2, SLC44A1, MITD1, H2BC17, H2AC17, CROT, ATAD2B, FAABTP, S100A8, MRPL19, LANCL1, GTF3C6, CPS1, CCDC6, C19orf53, ZNF420,
ZBTB4, TEFM, POLR2A, ZBED11, DDX39B, VPS13A, PIGL, PHOSPHO2, PHF3, KLHL12, CFAP210, ANKRD46, TGOLN2, DYNLT2, MRPL21, KCNB1, JPT1, IGHMBP2, GSTA4, ERMARD, NXF1, FRA10AC1, DUS3L, CFAP20, UCP2,
STIP1, SNAI1, RBL1, KIAA1958, ESD, HSDL2-AS1, SEC24A, PGAP2, GTF2H2, CNBP, AP3S2, AGGF1, SPAG16, MPZL3, H4C8, CYCS, WDR27, H1-2, ESCO1, DDX19B, CERS6, C6orf120, SLC39A8, NUP153, HNMT,
UQCC6, ARL6, UNC50, PODXL2, NEU4, NDUFA12, MANEA, ICE2, DHODH, DBI, COA5, CEP192, CCDC91, C2orf76, BCL7C, SRSF3, PSMB5, PSMA6, AGBL3, VPS25, VMP1, PTRH2, PSMA1, EZH1, CBS,
ACSL6, VPS4B, UTS2R, STK4, RPS15, ALG10, RNF145, PARG, NCOA3, MRPS33, IDH3B, HMGN3, CCNI, WSB1, RSRC1, RPS3A, MTHFD2, MLXIP, GMCL1, ATP5MC3, SNF8, PFDN4, NGEF, ERCC4, CCDC59
